Organism: Caenorhabditis elegans
Source: WormEnrichr library Coexpression Predicted GO Biological Process 2018
Set type: genes predicted for the term from their co-expression with genes already linked to it

Genes (86):
- aap-1 (SH2 domain-containing protein)
- ani-2 (Anillin-like protein 2)
- apc-1 (Anaphase-promoting complex subunit 1)
- ari-1.4 (Ariadne domain-containing protein;RBR-type E3 ubiquitin transferase)
- atx-3 (Ataxin-3 homolog)
- C17G10.1 (uS12 prolyl 3-hydroxylase)
- cas-2 (C-CAP/cofactor C-like domain-containing protein)
- cdk-11.1 (Cyclin-dependent kinase 11.1)
- cec-10 (Chromo domain-containing protein)
- cep-1 (Transcription factor cep-1)
- chl-1 (ATP-dependent DNA helicase chl-1)
- cin-4 (DNA topoisomerase-like protein cin-4)
- cku-70 (Ku domain-containing protein)
- clk-2 (Telomere length regulation protein clk-2)
- coh-3 (Rad21/Rec8-like protein C-terminal eukaryotic domain-containing protein)
- coh-4 (Rad21/Rec8-like protein C-terminal eukaryotic domain-containing protein)
- com-1 (DNA endonuclease activator Ctp1 C-terminal domain-containing protein)
- dna-2 (DNA replication ATP-dependent helicase/nuclease DNA2)
- dog-1 (Helicase ATP-binding domain-containing protein)
- ego-1 (RNA-directed RNA polymerase)
- exo-1 (Exonuclease 1)
- exo-3 (DNA-(apurinic or apyrimidinic site) endonuclease;exodeoxyribonuclease III)
- F52C6.3 (Ubiquitin-like domain-containing protein)
- F56D2.2 (RBR-type E3 ubiquitin transferase)
- fan-1 (Fanconi-associated nuclease;Fanconi-associated nuclease 1 homolog)
- fbf-1 (Fem-3 mRNA-binding factor 1)
- fem-3 (Sex-determination protein fem-3)
- gld-3 (Defective in germ line development protein 3)
- glp-1 (glp-1/Notch intracellular domain)
- gly-14 (Alpha-1,3-mannosyl-glycoprotein 2-beta-N-acetylglucosaminyltransferase)
- gro-1 (C2H2-type domain-containing protein)
- hcp-4 (HoloCentric chromosome binding Protein)
- him-1 (Structural maintenance of chromosomes protein 1)
- him-3 (HORMA domain-containing protein)
- him-6 (RecQ-like DNA helicase blm-1)
- hira-1 (Protein HIRA;Protein HIRA-like C-terminal domain-containing protein)
- hop-1 (Presenilin hop-1)
- htp-3 (HORMA domain-containing protein)
- ima-1 (Importin subunit alpha-1)
- ints-2 (INTegrator complex Subunit homolog)
- inx-14 (Innexin-14)
- inx-22 (Innexin)
- K12D12.5 (RNase H domain-containing protein)
- klp-19 (Kinesin-like protein klp-19)
- met-2 (Histone-lysine N-methyltransferase met-2)
- mog-7 (GCF C-terminal domain-containing protein)
- mre-11 (Double-strand break repair protein mre-11)
- msh-2 (DNA mismatch repair proteins mutS family domain-containing protein)
- msh-5 (MutS protein homolog 5)
- msh-6 (DNA mismatch repair protein)
- mut-7 (Exonuclease mut-7)
- nmy-2 (Myosin-11)
- nop-1 (Pseudocleavage protein nop-1)
- nos-1 (Nanos-type domain-containing protein)
- npp-15 (Nuclear pore complex protein 15)
- nrde-1 (Dynein regulatory complex subunit 7;SWIM-type domain-containing protein)
- orc-1 (Origin recognition complex subunit 1)
- pgap-1 (GPI inositol-deacylase)
- pold-1 (DNA polymerase delta catalytic subunit)
- polq-1 (DNA polymerase theta)
- puf-8 (PUM-HD domain-containing protein)
- rad-51 (DNA repair protein RAD51 homolog)
- rcor-1 (REST corepressor rcor-1)
- rga-3 (Rho-GAP domain-containing protein)
- rod-1 (Kinetochore-associated protein rod-1)
- rrf-3 (RNA-directed RNA polymerase)
- rsa-2 (Regulator of spindle assembly protein 2)
- rtel-1 (Regulator of telomere elongation helicase 1 homolog)
- scc-1 (Sister chromatid cohesion protein 1)
- sep-1 (Separin homolog sep-1)
- sin-3 (Paired amphipathic helix protein sin-3)
- smc-4 (Structural maintenance of chromosomes protein 4)
- smg-8 (Nonsense-mediated mRNA decay factor SMG8)
- smgl-2 (ATP-dependent RNA helicase DHX34)
- snpc-1.2 (SNAPc (Small Nuclear RNA Activating Complex) homolog)
- spd-5 (Spindle-defective protein 5)
- such-1 (Suppressor of spindle checkpoint defect 1)
- sun-1 (Sun domain-containing protein 1)
- swah-1 (ANK_REP_REGION domain-containing protein)
- tdpt-1 (5'-tyrosyl-DNA phosphodiesterase)
- tim-1 (Protein timeless homolog)
- top-3A (DNA topoisomerase 3)
- wee-1.3 (Membrane-associated tyrosine- and threonine-specific cdc2-inhibitory kinase wee-1.3)
- xpf-1 (DNA repair endonuclease XPF)
- ZK973.1 (S1 motif domain-containing protein)
- ztf-8 (C2H2-type domain-containing protein)

Gene list: nucleic acid metabolic process (GO:0090304)
